PARENCHYMA
Homo sapiens, Enrichr library TISSUES Experimental 2025

Set type: genes or proteins expressed in a tissue or cell type
Resource: https://tissues.jensenlab.org/Search

Genes (841):
CSNK2B, AGPAT1, HADHB, MLF2, SPOCK1, SEC61B, CLIC4, RPL11, RING1, CHD4, CD99, LSM3, TRAM1, TMEM230, FSTL1, SSBP1, ARPC2, ELOB, RPL4, ARVCF, ATOX1, PCLAF, MARCKS, RGS4, NDUFB8,
CDC123, SELENOW, MGST3, SF3B6, IGFBP3, RBFOX2, NFE2L2, PALLD, SNRPF, P4HB, CFAP45, TAC4, CKAP4, TPM2, MDH2, RAB1A, NARS1, DDOST, CAV1, ANXA1, CD63, MAP1B, PSMB7, NDUFC1, VCL,
CTNNA1, VPS52, TMA7, HERPUD1, INO80B, SLC7A5, NEDD8, HNRNPH1, RPS29, ARHGAP45, CCNG1, COL4A1, WNT3A, ANAPC11, RETSAT, NDUFS5, P4HA1, BGN, EEF2, NDUFA1, SARAF, NPM1, CD164, STAT1, ATP5PO,
DDAH2, SLC25A3, FABP5, CBX3, ARL6IP4, LAMB1, PLPP1, LSM1, MYO10, IGFBP7, TMEM70, TOMM40, NDUFB9, BZW1, FAU, MYL6, GLRX5, RPL30, CCDC80, VKORC1, SH3BGRL3, RPS27L, TBCA, ATP5MK, HDAC2,
CAP1, PSMB6, PSMB5, PLS3, RPS4X, TSPO, TUBB, PRICKLE4, UFC1, ARFIP2, UGP2, NDUFB11, FBLN2, CDH2, MORF4L2, CXCL1, DCN, PLCD3, METTL9, UBC, VDAC2, PRDX5, TGFBI, RPL18A, S100A10,
ATF4, RSF1, FHL2, TOMM7, B4GALT1, SRPX, ARPC1A, S100A11, AMMECR1, COL6A3, ACLY, DRC2, RPL39, RPS5, LAPTM4B, SEPTIN7, MMP1, PTTG1IP, TCEA1, RPL10A, CARHSP1, PPP6R3, PTX3, BNIP3L, ATP13A3,
TTBK1, SARNP, TMEM14B, SUGT1, RABAC1, RCN1, HSPB1, RPS15A, NOP10, ATP5PF, WARS1, ENY2, KIF5B, DYNLT1, ZNF706, UCHL1, RPS20, SLC7A11, ITGA5, GGACT, AKR1B1, RPS27A, NDUFAF3, RPS19, RPL37A,
MYL12B, HNRNPDL, MYH10, IRAK1, PFKL, RPS3, RPS23, LRP10, OCIAD1, PLP2, EIF5AL1, HAX1, CDPF1, ACTR3, VIM, SRP9, RPL23, RPS13, EIF3D, TXNRD1, LMNA, RSL24D1, CDC42, PPP2CB, TGFBR2,
VDAC1, GANAB, H3-5, NOP53, PDLIM1, LRRC59, UBA52, BEX3, APLP2, DDX1, SAP18, CXCL6, ACTR2, PSMA3, COLGALT1, RPL38, PSMB1, CSTB, RPS25, ATXN10, ASNS, MEA1, PLOD2, POLR2L, TM4SF1,
CEBPB, NPC2, PARK7, COL1A2, TPM4, GNAI2, LXN, JPT1, SPARC, GALNT2, COX7B, NDUFV2, SLC3A2, ANP32B, ZCRB1, HRNR, UQCRH, RSPH10B, PDAP1, NDUFA12, OAT, UQCR10, LAPTM4A, FKBP3, ABRACL,
SEPTIN2, MAP1LC3B, GARS1, PCBP2, MYL9, RPL36AL, TAGLN, COL4A2, HNRNPR, LIME1, PLTP, CDC25B, NME4, HNRNPK, UBE2D3, XRCC6, SNRPG, PDCD6IP, NDUFAB1, S100A5, COX7A2, TMEM59, ILK, POGZ, COX7A2L,
IL1R1, NDUFA11, HNRNPD, TEX35, RPS11, SEC31A, LAMP1, LOX, TMSB10, CALM3, ADAM10, TIMP1, NGRN, FLOT1, NUCKS1, SEC62, THBS1, TUFM, SMDT1, MANF, COX6C, CKS2, LDHA, COL3A1, SFTPA2,
MKNK2, USP48, RPL28, ZFAND5, NUP210L, KLF2, EIF3K, H3-3B, XRCC5, DCTN3, HIF1A, LSM7, KIF23, GATA6, TMSB4X, NDRG1, IFI35, TRIM28, JUND, CCT6A, SEC13, HMGB2, HNRNPA0, ID1, RPS26,
IARS1, ATP5F1B, DPYSL2, UBE2C, ATP5F1E, PSMB3, HNRNPM, VTA1, DPYSL3, PFN1, PPA1, B2M, SNRPD3, YWHAZ, PDIA6, SF3B2, SERPINB6, RPL35A, APMAP, MUS81, MMP2, PJVK, CCT5, WDR83OS, SULF1,
RPN1, SET, VAMP3, LAMC1, EIF4H, MFAP2, PSMD8, RPN2, SGSM3, RAI1, RPLP1, EIF4A1, SERINC1, NME2, GNG11, DAG1, CCN2, TFPI2, PHB2, PRMT1, EIF4G1, FUS, RGS5, NUPR1, PSMA4,
CLTA, PSMD10, CAPN2, CCT8, ARCN1, PSMB2, LGALS1, TOP2A, SSR2, CCDC73, SEC61G, PDIA3, UBE2S, MORF4L1, COL5A1, SRSF9, GLO1, CALM2, FKBP1A, NEK7, AP2S1, COL1A1, SERPINE1, EDF1, EIF4G2,
SLC25A21, DDX5, EIF3F, DNAAF3, SPCS1, PLAT, RPS3A, TMEM214, HEXB, HSPA8, YWHAQ, SELENOT, RPLP2, CLIC1, ADAM9, RPL32, ECE1, LRRC17, RPS24, KIF20B, EIF4A3, ARL6IP5, LOXL2, CD81, UBL5,
QSOX1, ACTR1A, NOMO1, EIF3L, RTRAF, ARPC4-TTLL3, AP2M1, JTB, ANXA5, CCT3, CALD1, PTGES3, RHOBTB3, TNFRSF10B, TNFRSF12A, UQCRFS1, LOXL1, CCT4, TMBIM6, TMED2, EMC7, COX6A1, MYL6B, SORBS3, COX6B1,
EIF1, GADD45A, RCAN2, PSMA6, RAP1B, SLC25A5, PTP4A2, RPL14, TIMMDC1, EIF6, RPS8, PRSS23, MRFAP1, CMPK1, PPP2R1A, PRC1, RAD9A, RHOC, PKM, CMTM6, ZYX, POSTN, NQO1, NDUFB2, SLC38A2,
GNG5, CYB5R3, FBN1, HNRNPC, ATP5MJ, EIF2S2, ST13, CYCS, CSNK1A1, SGK1, RPS16, CALU, PDIA5, TXNDC17, RPL5, THBS2, EIF4A2, RPS14, YBX3, UBE2L5, HMGA1, PSMD1, UQCRQ, PLOD1, GNB1,
NFKBIA, ATP5MC3, GSK3A, CCL2, POMP, GJA1, EIF3G, RPL18, FLNA, SERPINH1, CAPNS1, MAP1LC3B2, UFD1, TMED10, RPS18, UBB, SUB1, GPX4, TLE5, NSA2, PLEKHA7, MRC2, EIF3I, CSRP1, RNPS1,
PRKCSH, TXNIP, HSP90AB1, ADSL, TKT, ENO1, RPL35, RHOB, H2AZ1, NDUFC2, UBA1, VCP, GRN, SNX32, GRHPR, DYNLRB1, RPS15, BANF1, SRI, EIF4B, PPIB, CIRBP, RPS9, RPL6, MRPL52,
PGM1, LAMTOR5, ITM2B, RAN, TFRC, ELOVL1, RAB11A, ZGRF1, NHP2, RPL27, LONP1, COX4I1, ATP5F1A, PTGS1, SRSF1, CCT7, RRAGA, BMP6, FN1, OLA1, UBE2V1, PAPSS1, AGAP3, RPLP0, HSP90B1,
COX8A, MXRA7, CXCL8, PSMD4, GDI2, MICAL2, CNBP, PSMA1, HSP90AA1, TCEAL9, RPL37, FBL, ATP1B3, TOMM20, ERP29, PSAT1, ARPC5, SEPTIN9, GNL3, RTN4, TUBA1A, ZNF28, TSPAN3, DDIT4, RPL22,
ARHGDIB, DENND5A, MTHFD2, PGAM4, U2AF1, HYOU1, EFEMP1, PSMC1, HAPLN1, LSAMP, NFE2L1, GOLT1A, MCCD1, LASP1, GDI1, HINT1, ARL6IP1, GOLGA3, CLTC, RPL8, MAGED1, UQCRB, WDR1, REXO2, ATP6V0D1,
COXFA4, IGFBP4, SRGN, EIF4EBP1, RPS28, SNX22, MEST, RND3, PLIN3, SLC16A3, GSTP1, ITM2C, ADD3, FKBP1C, ATP6V1F, PUF60, SERINC3, PPP2CA, TAX1BP1, SRSF2, EML6, PLK2, SDCBP, VOPP1, ATP5PB,
PEA15, SARS1, AARS1, P4HA2, COX5A, ARF4, SNU13, TBCB, STOM, HMGN1, ITGAV, NCOA4, HNRNPA2B1, RPL34, COTL1, YBX1, MYRF, SLC25A6, BUD31, TXNL4A, CIMIP2A, PRDX1, H2AX, NNMT, CAPRIN1,
SSR4, NDUFB1, RPL9, PAPPA, H2AZ2, SEC11A, STC2, COX5B, SRP14, PSMC2, KARS1, CANX, FPGS, SRMS, CXCL12, HNRNPAB, EEF1B2, RPS6, RAB1B, SEC61A1, RPL27A, ZNF207, MGST1, HEG1, VCAN,
CKS1B, POLR2G, HSPA5, PCBP1, DHX32, DYNLL1, SLC6A17, MYDGF, OAZ1, TNPO1, ROMO1, TM9SF2, NOB1, FAM114A1, ARPC3, CAPN12, PRDX4, CTSB, S100A9, EIF3E, PSMD14, SLIRP, HDAC1, TNFAIP6, ATP5PD,
LGALS3, FSCN1, ECHS1, MGP, ITGB1, ATP5MF, NDUFS6, COPB1, RPL36A, RPS21, DAD1, NDUFS2, MYL12A, AHCY, SERPINE2, GHITM, GTF2A2, PSMB4, PPP2R5D, GABARAP, SKP1, NONO, RHOA, TUBB6, IL6,
PHPT1, SNRPB, BASP1, SF3B5, TARS1, RPL19, CALM1, GRTP1, NT5DC2, NCKAP1, SYNPO, RPL26L1, PGK1, SRSF3, TPT1, ACTN1, SLC20A1, TMED9, UQCRC1, CCT2, MSN, DHRS3, XPNPEP3, IL6ST, HSPE1,
CAVIN1, SHC1, CALR, CDK1, PFDN5, ATP6V0C, CS, EDN1, CRIP2, MTCH1, AXL, CD59, RAB31, KDELR2, SOD1, RPS17, ETFB, ANXA6, PFN2, TIMM8B, NAP1L1, EIF3CL, KPNA2, NDUFB4, CDK2AP1,
ADD1, GSTO1, RAB13, IER3, NCAPG, LAMTOR1, PRAM1, WDR82, ACTA2, YWHAE, DSTN, HNRNPH2, ERH, REC114, RACK1, TPI1, HSPD1, FTH1, BNIP3, YWHAH, DHX15, YWHAB, PSMD2, COL5A2, MMADHC,
PRKAR1A, TRIR, TXNL1, EEF1D, DNAJC5, RPS7, ESD, PFKP, EIF3H, POLR2F, RBBP7, SLC25A18, QARS1, CD44, ETFA, PRCP
